Disease: PERIPHERAL MOTOR NEUROPATHY, CHILDHOOD-ONSET, BIOTIN-RESPONSIVE
Species: Homo sapiens
Database: Rat Genome Database disease ontology annotations
Description: This disease is an autosomal recessive disorder characterized predominantly by the onset of distal muscle weakness and atrophy late in the first decade of life. The disorder predominantly affects the upper limbs and hands, resulting in difficulties with fine motor skills. Electrophysiologic studies and muscle biopsy are consistent with chronic denervation with axonal and demyelinating features. Sensation is intact, and patients have normal cognitive development. Treatment with biotin, pantothenic acid, and lipoic acid may result in clinical improvement.
Identifier: DOID:9003994
Synonyms: COMNB
Parent terms: is a motor peripheral neuropathy
Evidence codes: IAGP association of genotype and phenotype

Genes annotated directly (1):
- SLC5A6 (solute carrier family 5 member 6): IAGP from ClinVar; IAGP from OMIM; IAGP from ClinVar PMID:25741868; 1 more
